protein-glycine ligase activity
Macaca mulatta, Gene Ontology annotations

Catalysis of the reaction: ATP + glycine + L-glutamyl-[protein] = ADP + glycyl-L-glutamyl-[protein] + H+ + phosphate.

Identifier: GO:0070735
Synonyms: protein glycylase activity
Parent terms: is a acid-amino acid ligase activity; is a catalytic activity, acting on a protein
Child terms with annotated genes: protein-glycine ligase activity, initiating (2); protein-glycine ligase activity, elongating (1)
Aspect: molecular function
Evidence codes: IEA electronic annotation

Genes annotated directly (3):
- TTLL10 (tubulin tyrosine ligase like 10): enables, IEA
- TTLL8 (tubulin tyrosine ligase like 8): enables, IEA
- TTLL3 (tubulin tyrosine ligase like 3): enables, IEA
